# meiosis I (GO:0007127)

Organism: Caenorhabditis elegans
Source: WormEnrichr library Coexpression Predicted GO Biological Process 2018
Set type: genes predicted for the term from their co-expression with genes already linked to it

Genes (138):
- abi-1 (SH3 domain-containing protein)
- act-2 (Actin-2)
- air-1 (Aurora kinase)
- algn-8 (Dolichyl pyrophosphate Glc1Man9GlcNAc2 alpha-1,3-glucosyltransferase)
- aos-1 (SUMO-activating enzyme subunit aos-1)
- arl-8 (ADP-ribosylation factor-like protein 8B)
- bath-41 (BTB and MATH domain-containing protein 41)
- C04B4.2 (EF-hand domain-containing protein)
- C17G10.1 (uS12 prolyl 3-hydroxylase)
- C36A4.4 (putative UDP-N-acetylglucosamine pyrophosphorylase)
- cas-2 (C-CAP/cofactor C-like domain-containing protein)
- ccz-1 (Vacuolar fusion protein CCZ1 homolog)
- cdc-25.1 (M-phase inducer phosphatase cdc-25.1)
- cdc-48.1 (Transitional endoplasmic reticulum ATPase homolog 1)
- cdc-7 (non-specific serine/threonine protein kinase)
- ced-2 (Cell death abnormality protein 2;SH3 domain-containing protein)
- ced-4 (Cell death protein 4)
- cep-1 (Transcription factor cep-1)
- chin-1 (Chimerin 2)
- chk-1 (Serine/threonine-protein kinase chk-1)
- clk-2 (Telomere length regulation protein clk-2)
- coh-3 (Rad21/Rec8-like protein C-terminal eukaryotic domain-containing protein)
- cpb-3 (Cytoplasmic polyadenylation element-binding protein 3)
- cpna-3 (VWFA domain-containing protein)
- cutc-1 (Copper homeostasis protein cutC homolog)
- cyb-2.1 (G2/mitotic-specific cyclin-B)
- cyb-2.2 (Cyclin N-terminal domain-containing protein)
- cyp-31A3 (CYtochrome P450 family)
- daf-18 (Phosphatidylinositol 3,4,5-trisphosphate 3-phosphatase and dual-specificity protein phosphatase daf-18)
- daz-1 (DAZ protein 1)
- dog-1 (Helicase ATP-binding domain-containing protein)
- drp-1 (Dynamin-1-like protein drp-1)
- dscc-1 (Sister chromatid cohesion protein DCC1)
- dvc-1 (DNA-dependent metalloprotease dvc-1)
- exo-1 (Exonuclease 1)
- F52C6.3 (Ubiquitin-like domain-containing protein)
- fath-1 (Fatty acid 2-hydroxylase)
- fem-2 (Protein phosphatase fem-2)
- fem-3 (Sex-determination protein fem-3)
- fsn-1 (F-box/SPRY domain-containing protein 1)
- gla-3 (C3H1-type domain-containing protein)
- gld-3 (Defective in germ line development protein 3)
- gly-14 (Alpha-1,3-mannosyl-glycoprotein 2-beta-N-acetylglucosaminyltransferase)
- gon-14 (HAT C-terminal dimerization domain-containing protein)
- gtf-2H3 (General transcription factor IIH subunit 3)
- him-1 (Structural maintenance of chromosomes protein 1)
- his-74 (Histone H3.3-like type 2)
- hop-1 (Presenilin hop-1)
- hpr-17 (uncharacterized protein)
- htp-3 (HORMA domain-containing protein)
- hxk-1 (Phosphotransferase)
- ima-1 (Importin subunit alpha-1)
- ima-2 (Importin subunit alpha-2)
- inx-14 (Innexin-14)
- inx-22 (Innexin)
- K12D12.5 (RNase H domain-containing protein)
- lin-54 (CRC domain-containing protein;Protein lin-54)
- mei-1 (Meiotic spindle formation protein mei-1)
- mei-2 (Meiotic spindle formation protein 2)
- mes-4 (Histone-lysine N-methyltransferase mes-4)
- mex-5 (Zinc finger protein mex-5)
- mex-6 (Zinc finger protein mex-6)
- mre-11 (Double-strand break repair protein mre-11)
- msh-2 (DNA mismatch repair proteins mutS family domain-containing protein)
- msh-6 (DNA mismatch repair protein)
- mut-7 (Exonuclease mut-7)
- nfx-1 (Transcriptional repressor NF-X1 homolog)
- nish-1 (PX domain-containing protein)
- nos-1 (Nanos-type domain-containing protein)
- nos-2 (Nanos-type domain-containing protein)
- nprl-3 (GATOR complex protein NPRL3)
- nse-1 (Phorbol-ester/DAG-type domain-containing protein)
- nse-4 (Non-structural maintenance of chromosomes element 4)
- num-1 (Numb-related protein 1;PID domain-containing protein)
- nyn-2 (Zc3h12a-like Ribonuclease NYN domain-containing protein)
- oma-2 (CCCH-type zinc finger protein oma-2)
- ooc-3 (Chloride channel CLIC-like protein 1)
- otub-1 (Ubiquitin thioesterase otubain-like)
- par-5 (14-3-3 domain-containing protein;14-3-3-like protein 1)
- pas-1 (Proteasome subunit alpha type-6)
- pas-6 (Proteasome subunit alpha type-1)
- pbs-4 (Proteasome subunit beta type-2)
- pfn-1 (Profilin-1)
- pgm-3 (Phosphoacetylglucosamine mutase)
- pie-1 (Pharynx and intestine in excess protein 1)
- pigg-1 (GPI ethanolamine phosphate transferase 2;GPI ethanolamine phosphate transferase 2 C-terminal domain-containing protein)
- plk-2 (Serine/threonine-protein kinase plk-2)
- polq-1 (DNA polymerase theta)
- pos-1 (RNA-binding protein pos-1)
- prx-14 (Peroxisomal membrane protein PEX14)
- puf-5 (Pumilio domain-containing protein 5)
- puf-6 (Pumilio domain-containing protein 6)
- puf-8 (PUM-HD domain-containing protein)
- rad-51 (DNA repair protein RAD51 homolog)
- ran-3 (Regulator of chromosome condensation)
- rcor-1 (REST corepressor rcor-1)
- rde-3 (PAP-associated domain-containing protein)
- rec-8 (Meiotic recombination protein rec-8)
- rga-3 (Rho-GAP domain-containing protein)
- rnp-8 (RRM domain-containing protein)
- rpn-3 (26S proteasome non-ATPase regulatory subunit 3)
- rpn-5 (PCI domain-containing protein)
- rpn-7 (26S proteasome non-ATPase regulatory subunit 6)
- rpt-1 (26S proteasome regulatory subunit 7)
- rpt-4 (putative 26S proteasome regulatory subunit 10B)
- rpt-5 (26S protease regulatory subunit 6A)
- rtel-1 (Regulator of telomere elongation helicase 1 homolog)
- samp-1 (Transmembrane protein 201 homolog)
- sao-1 (GYF domain-containing protein;Suppressor of aph-1)
- sart-3 (Spliceosome associated factor 3, U4/U6 recycling protein)
- scc-1 (Sister chromatid cohesion protein 1)
- sgt-1 (SGTA homodimerization domain-containing protein)
- shq-1 (Protein SHQ1 homolog)
- snpc-1.2 (SNAPc (Small Nuclear RNA Activating Complex) homolog)
- spn-4 (RRM domain-containing protein)
- sqv-7 (UDP-sugar transporter sqv-7)
- srdf-3 (Polyprenal reductase)
- sun-1 (Sun domain-containing protein 1)
- swah-1 (ANK_REP_REGION domain-containing protein)
- T13F2.2 (Putative RNA polymerase II transcriptional coactivator)
- taf-11.3 (Transcription initiation factor TFIID subunit 11)
- tbc-2 (PH domain-containing protein)
- tbc-20 (Rab-GAP TBC domain-containing protein)
- tbp-1 (TATA-box-binding protein)
- tdc-1 (Tyrosine decarboxylase)
- tdpt-1 (5'-tyrosyl-DNA phosphodiesterase)
- usip-1 (U6 snRNA-specific terminal uridylyltransferase)
- wdr-12 (Ribosome biogenesis protein WDR12 homolog)
- wdr-20 (WD repeat-containing protein 20 homolog;WD_REPEATS_REGION domain-containing protein)
- wee-1.3 (Membrane-associated tyrosine- and threonine-specific cdc2-inhibitory kinase wee-1.3)
- wrn-1 (ATP-dependent helicase wrn-1)
- xpo-2 (Exportin-2;Exportin-2 C-terminal domain-containing protein)
- zipt-11 (Zinc transporter ZIP11)
- zipt-7.1 (Zinc transporter zipt-7.1)
- ZK973.1 (S1 motif domain-containing protein)
- ztf-8 (C2H2-type domain-containing protein)
- zwl-1 (Protein zwilch homolog)
- zyg-11 (Early embryogenesis protein zyg-11)
